Transcription factor: ZNF774 (zinc finger protein 774)
Species: Homo sapiens
Database: ChEA3 tissue library, other lower GI
Content: genes co-expressed with the factor in samples of this tissue

Co-expressed genes (300):
SLC35E3, ZNF383, YIPF4, AC025335.1, CHST12, C5AR2, ANKRD18A, TRIM72, ZNF26, CCR4, METTL2B, MTO1, RP11-451G4.2, SSTR2, ZNF8, ZNF793, F2RL3, GDPGP1, RP11-570L14.1, METTL21A, ORC6, BBOF1, RP11-353N4.5, ZNF382, UPF2,
RP11-346I3.2, SCAND2P, PNPT1, ELOCP33, NBPF9, USP8, ATP6V0D2, GOSR1, GIGYF2, RASEF, LINC02210, MPV17L, ZNF556, GEMIN6, C15orf40, CICP27, ZBTB8B, SRGAP1, MTRNR2L4, TRIM73, TRIM41, RP11-1223D19.1, CNR2, EXPH5, CTB-167G5.6,
ZNF283, P2RX5-TAX1BP3, DUSP28, CD200, AC069542.1, NMNAT1, UBE2Q2P1, DNAAF1, RP11-383F6.1, CFAP92, RP11-680E19.1, HSPA4L, PGBD4, CLIP1, CARD14, MLIP, LYPD5, NANOG, CFAP221, ARHGEF35, LIN28A, SGO2, MAGI1, CFAP251, CBFA2T2,
FBXO27, WHAMM, VASH2, AC073065.3, OPA3, DYNC1I2, MEMO1, CHST6, AC110926.4, CCL16, ZMYND8, SRGAP3, NEK5, AC074019.2, FAM177A1, DNAL1, SLAMF6, FRMPD1, ZNF791, FAM221A, SPRYD4, DFFA, HINFP, ZBTB25, PLA2G2C,
C17orf75, ZPR1, CDK11A, RGSL1, CFAP97D1, POLN, CEP104, RP11-252A24.2, DLEU1, ZNF620, HRK, AK9, SH2D3A, DHFR2, FBXL20, SNX29P2, GP6, LARP1B, ATXN2, FBXW10, RP11-124D2.7, RPS6KA5, DOCK8-AS1, SCIMP, PHACTR4,
YPEL1, KCNJ14, HMGB1P5, ARHGEF38, C2CD3, LRRC74B, MYT1L, RP11-2I17.1, ALG14, IKZF3, DYDC1, ZNF101, TRAPPC2, AC005176.2, CACNA1A, RBM22P2, TANGO2, DCDC1, ZNF891, IFT54, GPAA1P2, ZNF713, SYTL1, SYAP1, ERCC4,
SAG, RSPH3, SLC35E1, TMEM191C, MMACHC, UQCRHL, DRC8, DDX46, IHO1, GARRE1, CD28, E2F3P2, CTC-543D15.1, HEBP2, ZNF850, HNRNPA1P54, TTPAL, RPP14, TMEM116, DRAXIN, ERC2, TSPAN10, RHEX, ZC3H6, ZFP42,
LRRFIP1, RPL32P3, GPR12, RNPC3, ATCAY, SRP19, RP11-192H23.4, TNFRSF9, SNX22, APOBEC3A, ANKRD20A1, SPN, CCDC90B, RP11-10O17.1, RP11-345J4.5, BTBD7P1, CRPPA, SLC25A45, RHD, USP49, BNIPL, MCF2L2, RP11-307A17.2, TSLIG3C, CCNB3P1,
ZNF665, RP4-569D19.5, PAX2, GCC1, DMAC2L, PDP2, CTRC, VPS53, ERICH1, RDH16, MCPH1, RYR3, RP11-177B4.1, SGK3, AC073109.2, RP11-506B6.7, PCNX2, POLR2J3, HELB, KCNK6, KBTBD12, FOXH1, FHAD1, OPRD1, ZRSR2,
CYP3A43, LTBR, LAT, SLC26A8, RPS20P22, PEX26, NUBPL, ANKLE2, GFRAL, LARP7, STPG1, CA5B, RP11-619A10.1, FUT1, NUGGC, MTND4LP30, LRRC2, RP11-111M22.2, ZNF765, FAM227A, PGM5P2, FRRS1L, RPL7L1, SLC25A16, NSRP1,
ZNF396, FBXW12, TLCD3B, MITD1, AP1M1, TMEM161B, NPFFR1, ZNF813, AC019109.1, SIGLEC8, TMEM213, LDHAL6A, ZC3H12D, GMEB1, EPB41L4A, FAM186A, RP11-567M21.3, TEN1-CDK3, PRXL2C, RNFT2, PCDHB1, RP4-701O16.5, BEST1, SLC9A7, PLIN5,
LRCH3, KCNG4, KNOP1, C3orf62, TBX6, ABHD11, IQANK1, TMEM105, RP11-358L22.2, SMARCC1, SDCCAG8, C2orf92, BCAS4, ZNF345, FAM133B, SCRG1, ZNF321P, EFCAB11, TRIM56, TMEM192, ZIM3, ATP1A4, PTPN2, RPS6P20, DOC2A
